# TANDUTINIB

Organism: Homo sapiens
Source: Harmonizome dataset DGIdb Drug Targets 2026
Set type: drug
Association: protein-drug associations by data aggregation and curation
Measurement: association by data aggregation

Genes (10):
- FLT3 (fms related receptor tyrosine kinase 3)
- ITK (IL2 inducible T cell kinase)
- ACVR1 (activin A receptor type 1)
- PDGFRB (platelet derived growth factor receptor beta)
- KIT (KIT proto-oncogene, receptor tyrosine kinase)
- CLK4 (CDC like kinase 4)
- PDGFRA (platelet derived growth factor receptor alpha)
- NTRK3 (neurotrophic receptor tyrosine kinase 3)
- CSF1R (colony stimulating factor 1 receptor)
- FLT4 (fms related receptor tyrosine kinase 4)

Link: https://dgidb.org/results?searchType=drug&searchTerms=TANDUTINIB
